Organism: Homo sapiens
Source: miEAA, miRTarBase mature

microRNAs (41):
hsa-miR-1231, hsa-miR-1292-5p, hsa-miR-1468-5p, hsa-miR-1470, hsa-miR-187-5p, hsa-miR-204-3p, hsa-miR-221-3p, hsa-miR-222-3p, hsa-miR-3121-3p, hsa-miR-3125, hsa-miR-324-3p, hsa-miR-335-3p, hsa-miR-374c-5p, hsa-miR-3916, hsa-miR-4252, hsa-miR-4288, hsa-miR-4469, hsa-miR-4471, hsa-miR-4646-5p, hsa-miR-4667-3p, hsa-miR-4694-3p, hsa-miR-4722-3p, hsa-miR-4769-3p, hsa-miR-4793-5p, hsa-miR-500a-3p,
hsa-miR-5196-3p, hsa-miR-548b-3p, hsa-miR-548v, hsa-miR-5680, hsa-miR-6077, hsa-miR-632, hsa-miR-6516-3p, hsa-miR-655-3p, hsa-miR-6727-3p, hsa-miR-6747-3p, hsa-miR-6749-3p, hsa-miR-6755-3p, hsa-miR-6859-5p, hsa-miR-7-1-3p, hsa-miR-7-2-3p, hsa-miR-8059

microRNA set: DERL2
